Kinase: TNK1 (tyrosine kinase non receptor 1)
Species: Homo sapiens
Database: KEA3, STRING library
Content: functional partners from STRING

Associated proteins (401):
A1BG-AS1, ABCA2, ABCA7, ABL1, ABL2, ACE, ADAM12, ADAMTS14, ADIRF, AKT1, ALK, ALOX12B, APOC1, APOE, ARAF, ARF1, ARF3, ARF4, ARF5, ARF6, ARL1, ARL10, ARL11, ARL13B, ARL14,
ARL15, ARL16, ARL17A, ARL17B, ARL3, ARL4A, ARL4C, ARL4D, ARL5A, ARL5B, ARL5C, ARL6, ARL8A, ARL8B, ARL9, ATN1, ATP1B2, AXL, BAALC, BAZ1B, BIN1, BLOC1S3, BMPR1A, BMPR1B, BMX,
BRAF, BTK, BUB3, C2orf72, C4A, C4B, CABLES1, CALHM1, CASS4, CBL, CBLB, CBLC, CBLL2, CBY3, CCNK, CD38, CD74, CD9, CDC42, CDC42BPB, CDC42BPG, CDC42SE2, CDK10, CDK11A, CDK11B,
CDK12, CDK13, CENPT, CH25H, CHRNB1, CHRNB2, CLINT1, CLTC, CLU, CNOT12, COX10, COX15, CPLANE2, CSF2RA, CSF3R, CSK, CSNK2A2, CST3, DACT3, DCLK1, DCLK2, DCLK3, DCST1, DIRAS1, DIRAS2,
DIRAS3, DNAJC27, DSTYK, DUSP6, DUSP7, DUSP9, ECE1, EIF4A1, ELAVL4, ENOX2, ENTREP2, EPHA1, EPHA2, EPHA5, EPHA6, EPHA7, EPHA8, EPHB3, EPHB4, EPS8L2, ERAS, EXOC3L2, FER, FES, FGF11,
FGR, FHIT, FRK, FRMD1, FRMD6, FYN, GAB2, GAK, GALE, GALP, GEM, GNA11, GNA14, GNA15, GNAQ, GNG10, GNG11, GNG12, GNG13, GNG2, GNG3, GNG4, GNG5, GNG7, GNG8,
GNGT1, GNGT2, GPALPP1, GPN2, GRAP, GRAP2, GRAPL, GRB2, GSPT1, GUCY1A1, GUCY1A2, GUCY1B1, HACL2, HCK, HIPK4, HNRNPA1, HNRNPH1, HRAS, HSP90AA1, IL3RA, INSR, IRAK1, JAK1, JAK2, JAK3,
KCNA2, KCNA3, KCNA4, KRAS, KSR1, KSR2, LAMC3, LAMTOR1, LCK, LCP2, LDLR, LIMK1, LRAT, LRCH1, LRIT2, LRP1B, LRRC20, LRRK1, LRRK2, LYN, MACROH2A1, MAN2C1, MAPK12, MAPK13, MAPK15,
MATK, MCPH1, MED12, MED12L, MERTK, METTL15, MKNK1, MKNK2, MMRN2, MRAS, MST1R, MTHFR, MUC20, MUC4, MUSK, MYH13, NANOS1, NASP, NCK1, NCK2, NCSTN, NEK1, NEK10, NEK11, NEK3,
NEK4, NEK5, NEK8, NEK9, NHLRC1, NME7, NRAS, NTN1, NUDT18, NXPH1, OVOL2, PARP2, PARP3, PARP8, PCK1, PCYT1A, PCYT1B, PDZD4, PGAM5, PGBD1, PICALM, PIK3R5, PIP4K2A, PIP4K2C, PITRM1,
PLCG1, PLEKHG5, PLK4, PRKCZ, PRNP, PSEN1, PSEN2, PSG2, PSMA1, PSMA5, PSMA8, PSMB3, PSMD1, PSMD6, PTK2, PTK2B, PTPRJ, RAB11A, RAB11B, RAB12, RAB14, RAB25, RAB2A, RAB2B, RAB39A,
RAB39B, RAB42, RAB4A, RAB4B, RABL2A, RABL2B, RAC1, RAC2, RAC3, RAF1, RALA, RALB, RAP1A, RAP1B, RAP2A, RAP2B, RAP2C, RASD1, RASD2, RASL10A, RASL10B, RASL11A, RASL11B, RASL12, RBM15,
RBM15B, REM1, REM2, RERE, RERG, RERGL, RHEB, RHEBL1, RHOA, RHOB, RHOBTB1, RHOBTB2, RHOBTB3, RHOC, RHOD, RHOF, RHOG, RHOH, RHOJ, RHOQ, RHOT1, RHOT2, RHOU, RHOV, RIN3,
RIPK4, RIT1, RIT2, RND1, RND2, RND3, RNF121, RNF44, ROS1, RPL26, RPS6KA1, RPS6KA3, RRAD, RRAS, RRAS2, SCRIB, SEC61G, SFN, SHARPIN, SIDT1, SIDT2, SLC16A13, SLC35G2, SLC51A, SMAD4,
SMARCD1, SMARCD2, SMARCD3, SNX18, SNX33, SNX9, SORCS1, SORL1, SOX15, SPEN, SRC, SRMS, ST20-MTHFS, STK3, STK4, STKLD1, STXBP1, STXBP2, STXBP3, STYK1, SYK, TDP2, TEC, TFAM, THEM5,
TMEM107, TMEM256, TMEM80, TNKS, TNKS2, TOMM40, TRAFD1, TRAK2, TRAPPC6A, TRAPPC6B, TRIM23, TRIM6, TRRAP, TSPAN12, TXK, TYK2, UQCRC2, USP13, VAMP2, WDSUB1, WWOX, YES1, YWHAH, ZAP70, ZFYVE28,
ZNF609
